ben
Drosophila melanogaster, FlyEnrichr library KEGG 2019

Set type: genes taking part in a curated pathway

Genes (34):
APC4 APC7 Cbl CG15800 CG17030 CG2218 CG2574 CG3356 CG40045 CG43089 CG5823 CG7747 Cul6 Diap1 Diap2 EloB EloC Fancl fzr2 ida mr Nedd4 Prp19 Rchy1 slmb
STUB1 Su(var)2-10 Ubc10 Ubc7 Ubc87F UbcE2H UbcE2M Ube3a Vhl
